Gene set: ccr1
Organism: Homo sapiens
Source: Harmonizome dataset GeneRIF Biological Term Annotations
Set type: biological term
Association: gene-biological term associations from literature-supported statements describing functions of genes
Measurement: association by literature curation
chemokine (C-C motif) receptor 1. This gene encodes a member of the beta chemokine receptor family, which is predicted to be a seven transmembrane protein similar to G protein-coupled receptors. The ligands of this receptor include macrophage inflammatory protein 1 alpha (MIP-1 alpha), regulated on activation normal T expressed and secreted protein (RANTES), monocyte chemoattractant protein 3 (MCP-3), and myeloid progenitor inhibitory factor-1 (MPIF-1). Chemokines and their receptors mediated signal transduction are critical for the recruitment of effector immune cells to the site of inflammation. Knockout studies of the mouse homolog suggested the roles of this gene in host protection from inflammatory response, and susceptibility to virus and parasite. This gene and other chemokine receptor genes, including CCR2, CCRL2, CCR3, CCR5 and CCXCR1, are found to form a gene cluster on chromosome 3p. [provided by RefSeq, Jul 2008] (NCBI Entrez Gene Database, 1230)

Genes (29):
IL1A, CCR5, CXCR4, PLP2, ICAM3, MAPK3, CXCR3, GNA15, CCR2, CREB3, CCL2, IL1B, MAPK1, ADIPOQ, CCR7, GNA14, FPR1, AR, CCR6, CCL5, TLR2, CCR1, CCR3, CXCR6, CCL4,
CCL13, CCL3, CXCR2, MAPK14
